# Prespliceosome

Organism: Homo sapiens
Source: Enrichr library Jensen COMPARTMENTS
Set type: proteins located in a subcellular compartment
Resource: http://compartments.jensenlab.org/

Genes (20):
- SNRPB (small nuclear ribonucleoprotein polypeptides B and B1)
- SNRPG (small nuclear ribonucleoprotein polypeptide G)
- LUC7L (LUC7 like)
- PRPF40A (pre-mRNA processing factor 40A)
- SF3A2 (splicing factor 3a subunit 2)
- CRNKL1 (crooked neck pre-mRNA splicing factor 1)
- U2AF2 (U2 small nuclear RNA auxiliary factor 2)
- SNRPD1 (small nuclear ribonucleoprotein D1 polypeptide)
- XAB2 (XPA binding protein 2)
- SNRPN (small nuclear ribonucleoprotein polypeptide N)
- SF3A1 (splicing factor 3a subunit 1)
- PRPF40B (pre-mRNA processing factor 40B)
- SNRPC (small nuclear ribonucleoprotein polypeptide C)
- LUC7L2 (LUC7 like 2, pre-mRNA splicing factor)
- LUC7L3 (LUC7 like 3 pre-mRNA splicing factor)
- SNRNP70 (small nuclear ribonucleoprotein U1 subunit 70)
- SYF2 (SYF2 pre-mRNA splicing factor)
- SNRPD3 (small nuclear ribonucleoprotein D3 polypeptide)
- SF3B1 (splicing factor 3b subunit 1)
- PRPF39 (pre-mRNA processing factor 39)
